GSK-461364A
Homo sapiens, DSigDB

Evidence: kinase inhibitor profiling, Kinome Scan panel

Targets (17):
- BMP2K (BMP2 inducible kinase): Kd 470.0 nM
- CAMK2A (calcium/calmodulin dependent protein kinase II alpha): Kd 1000.0 nM
- CAMK2D (calcium/calmodulin dependent protein kinase II delta): Kd 620.0 nM
- CSNK2A2 (casein kinase 2 alpha 2): Kd 990.0 nM
- FLT3 (fms related receptor tyrosine kinase 3): Kd 620.0 nM; Kd 690.0 nM; Kd 650.0 nM; Kd 430.0 nM
- NEK2 (NIMA related kinase 2): Kd 260.0 nM
- NUAK2 (NUAK family kinase 2): Kd 23.0 nM
- PIM1 (Pim-1 proto-oncogene, serine/threonine kinase): Kd 250.0 nM
- PIP5K1A (phosphatidylinositol-4-phosphate 5-kinase type 1 alpha): Kd 770.0 nM
- PKN2 (protein kinase N2): Kd 620.0 nM
- PLK1 (polo like kinase 1): Kd 0.094 nM
- PLK2 (polo like kinase 2): Kd 500.0 nM
- PLK3 (polo like kinase 3): Kd 740.0 nM
- RPS6KA3 (ribosomal protein S6 kinase A3): Kd 190.0 nM
- RPS6KA4 (ribosomal protein S6 kinase A4): Kd 740.0 nM
- RPS6KA6 (ribosomal protein S6 kinase A6): Kd 350.0 nM
- STK10 (serine/threonine kinase 10): Kd 69.0 nM
